Organism: Homo sapiens
Source: Enrichr library GeDiPNet 2023
Set type: genes associated with a disease
Resource: http://gedipnet.bicnirrh.res.in/

Genes (12):
- ALG8 (ALG8 alpha-1,3-glucosyltransferase)
- DZIP1L (DAZ interacting zinc finger protein 1 like)
- GANAB (glucosidase II alpha subunit)
- IFT122 (intraflagellar transport 122)
- LRP5 (LDL receptor related protein 5)
- NPHP3 (nephrocystin 3)
- OFD1 (OFD1 centriole and centriolar satellite protein)
- PKD1 (polycystin 1, transient receptor potential channel interacting)
- PKHD1 (PKHD1 ciliary IPT domain containing fibrocystin/polyductin)
- SEC63 (SEC63 protein translocation regulator)
- TTC21B (tetratricopeptide repeat domain 21B)
- WDR19 (WD repeat domain 19)

Gene set: Liver Cyst
